Organism: Danio rerio
Source: Alliance of Genome Resources disease annotations
Evidence codes: IEA electronic annotation

Associated genes (1):
- mllt10 (MLLT10 histone lysine methyltransferase DOT1L cofactor): implicated via orthology, IEA based on MLLT10 (Hsa)

Disease: acute monocytic leukemia
A monocytic leukemia where the majority of monocytic cells are promonocytes.
Identifier: DOID:8864
Synonyms: acute monoblastic leukemia; acute monoblastic leukemia and acute monocytic leukemia; acute monoblastic leukemias; acute monocytic leukaemia; acute monocytic leukaemia without mention of remission; acute monocytic leukemia, FAB M5
Parent terms: is a monocytic leukemia; is a acute myeloid leukemia
